# AGO2 (argonaute RISC catalytic component 2) (part 3 of 6)

Organism: Homo sapiens
Source: GTRD 20.06
Method: at least one ChIP-seq meta-cluster of the factor in the promoter, -1000 to +100 bp from the transcription start site

Bound genes, continued:
TCF3, FOXJ2, CLCN3, PDE4D-AS1, SLC4A5, GNB3, SMG9, EEF2, ZDHHC24, CD8A, SART1, GPC1-AS1, EOLA2, ARK2N, PGAM1P11, ENSG00000250622, AVPR1B, PRKAR2A-AS1, RNF139, RBM14, SSU72, SAXO6, PHF1, ANGPTL4, SUN2,
RPL36AP27, ENSG00000267179, ERH, LINC00612, RHOQ, RERG, PCDH1, TRMT5, TMEM120B, AC211433.2, HSP90AB1, AL021707.7, ENSG00000264772, AL157400.5, COG1, ENSG00000235408, ANTXR2, AMN1-AS1, DNAI4, FARP1-AS1, AC099343.2, RNF157-AS1, FAM120A, MAEA, ENSG00000176659,
DPH5-DT, SRP68, C1QTNF1, SNX33, LMNTD2, ARMC7, AC013726.1, PNRC1, ENSG00000279048, AL592424.1, TMEM14B-DT, NPHP3, SNORD99, LRRC23, AP001628.1, ZNF252P-AS1, CLN3, ENSG00000283396, CBLL1-AS1, CHIC2, NHERF1, ACTN1-DT, SEC23B, SLC29A4, ENSG00000215802,
ENSG00000279689, IL34, ABHD14B, ZNF562, MIR6821, ZBTB22, DIPK1A, ARFGAP1, LUC7L2, SGMS2, TMEM185A, AC024592.1, EPRS1, ENSG00000225975, AC079174.1, MEIKIN, AC009812.1, SH2D6, MRPS11, TAF6L, THY1, ZNF700, GOT2, ARMC9, CCDC138,
MAPK6, EED, CCDC7, SYNRG, INHBE, CCDC107, INTS15, DPH3, ENSG00000244300, SLC25A37, DPP3, ITM2C, RDM1P5, PDE11A, DICER1, CPLANE2, DLG5, TLE6, RTL8C, ENSG00000227799, BCAN, CPNE5, ENSG00000235290, KIAA1958, ENSG00000229358,
CDIP1, TCEA3, BRD9, ENSG00000244286, EPHA3, ENSG00000232121, UBQLN4, ENSG00000225650, H2AC20, AC016831.1, ENSG00000280040, TERLR1, UQCC3, CD58, RNF32-DT, CNOT8, MCM5, TRAK2, RNA5SP88, CHFR, GTPBP2, TRNT1, RN7SK, AC009403.2, KRT18P55,
AGBL3, FGF14-IT1, ZNF383, ENSG00000225727, FUOM, STAU2, AC105206.1, NREP, RAC3, PLPP1, STT3A-AS1, CYP21A2, TMEM101, SDR42E1, ABL2, TLE1-DT, TSSK3, TSSK2, RPL36AL, LSM5, DTNBP1, EVI5L, ENSG00000280367, SNORD15A, CRYBB2,
LTAP1, KCNK5, ZNF614, CHD4, SLC39A7, ANGPTL6, PAXIP1, ENSG00000234026, DENND2B, DNAJB9, CD63-AS1, KANSL2, MCMBP, ENSG00000258999, TSN, NEU3, SDCBP2-AS1, PTPRH, KCNS1, AC091588.1, HSPA12A-AS1, ZNF18, AC040174.1, STRN3, ATF2,
SEMA4D, RASSF8-AS1, CPT1A, PITPNC1, HSF2BP, SMYD4, TCEANC, TMEM9B, ENSG00000273724, ENSG00000182057, ANKRD10, POM121C, DCP2, SCAMP4, CAMK2A, LTB4R, ENSG00000260443, CLCN7, PIR, EFTUD2, CNGA4, PCGF3-AS1, ENSG00000241532, CFAP410, AP001160.3,
ABCA1, CDK17, SLC22A3, LEAP2, EDRF1, OSCP1, RNU2-63P, ENSG00000236677, IGDCC4, ZNF213-AS1, MALT1-AS1, SUMO3, TMEM170B, LINC01558, RUSF1, RBM25, MT-ND6, DLAT, PRAME-AS, TENT4B, YAF2, RNU6-430P, ENSG00000225098, AL807752.2, LYRM4,
SMC6, MIR4500HG, HCG18, ZNF354B, SNORD48, XTBD1, HES6, HMGA1, SNRK, NEMP2-DT, ENSG00000238290, ENSG00000224418, HYPK, ENSG00000260714, NEK6, CZIB, URGCP-MRPS24, FIGNL1, MATCAP1, HACD1, UTP4, USP34, ELP6, MIR6771, NUCB1,
NAA25, RPS14, DPP6, GEM, GLG1, BTF3, SH3BGRL2, VAC14, ENSG00000279227, ENSG00000225345, ENSG00000272525, ANAPC16, CYBRD1, ENSG00000279546, ZNF282, ZNF675, FAM227A, MEX3A, ARHGEF17-AS1, LTBP3, DDX52, ATP6V0A1, ENSG00000277602, ENSG00000273189, MRPL55,
TBC1D25, QPCTL, CNKSR1, SCLT1, DCTN6-DT, SRPRA, SNORD86, RFC1, KDM4A, AFDN, AL158835.2, AL365295.1, MSANTD3, PIGX, CRY2, ZSCAN5A, RN7SL1, WDCP, IFT22, ABCB6, ZWILCH, OVOL2, ZFAS1, KCTD6, NOLC1,
RTN3, ENSG00000226856, OMA1, ENSG00000279640, MYO5B, PEBP1, SPG21, LRRC41, 5S_rRNA, PELATON, SORD2P, KDM3A, BBS10, RAD1, MYH10, SPIN2P1, FPGT-TNNI3K, TRIO, EXOC7, MRAP, CYP4F8, RBM34, PWAR5, ENSG00000277583, AC009041.4,
ITGB4, MIR4482, CDC42BPB, ATRAID, ZC3H12D, LRRC40, PROSER3, AGAP2-AS1, INPP1, ENSG00000245970, PAQR3, CDK18, SPTBN2, ZHX1, ENSG00000269095, ZNF446, CLASP2, LRP5, PITHD1, SNORD37, CHCHD2, STK35, PRDM1, ENSG00000237499, ENSG00000278822,
TRAPPC5, ENSG00000111850, KIAA1671, MSANTD2, AC008764.6, AC006017.1, CCNYL6, THRA, MYO5C, DOLK, AC012615.2, TIMM10B, AP005131.3, PDCD6, ENSG00000259003, BRI3, ZMAT1, ZNF433-AS1, TMEM175, VMA12, MARVELD3, RPL31P59, ENSG00000246982, TLE1, AKIP1,
BEND6, CKS2, UFD1, ENSG00000180071, SEPTIN1, ENSG00000283411, RASSF3-AS1, BCS1L, ENSG00000272273, ENSG00000283515, CX3CL1, NPIPA1, KAT5, SPIRE2, TRIM14, ESAM, ARRDC2, TSC22D4, STMN1, ENSG00000237753, RRP36, AL162274.1, CZIB-DT, ENSG00000279123, AC092338.1,
GTF2H1, REL-DT, AC058791.1, TMPPE, AC114730.2, ZNF598, SERP1, ENSG00000279744, CCNYL7, EXOC5, LAMP1, CAB39L, ENSG00000228265, GASK1B, ENSG00000234699, ENSG00000232104, KIF22, TRIB2, TAX1BP3, SMG6, LOC102724323, ENSG00000232874, MAN2A1, AC131159.1, GLT8D1,
CDKN2B, CCDC134, AL161747.2, PTAFR, ENSG00000270558, KIF15, RNF4, ATL1, SGCE, ENSG00000156273, VPS11, AC084018.2, NDUFC2-KCTD14, MIR4520-2, RCOR3, VWA7, MRPL9, C1QTNF4, TRAPPC10, DCAF8, BROX, ENSG00000229473, BHLHE40-AS1, AC006027.1, C11orf24,
PRPF38B, MTMR12, TMEM272, RECQL4, RN7SKP80, LOC124900372, DPF1, ABCA3, ENSG00000251209, AL391095.1, AL592166.1, AGTRAP, APOH, MXRA8, RNASEH1-DT, RBM17, CLCN6, LOC124903931, TMEM240, TANK, WDR48, SRRM3, PPFIBP2, ENSG00000223935, LITAF,
HK2, CFAP44, CILK1, CFAP20, ACER2, AHSA2P, MIS18A, MRPS25, ATP1B3, ENSG00000228274, PSMD5, ENSG00000223478, RGL3, JAK1, ENSG00000267059, TIGD7, PALM3, CD109-AS1, TFRC, RAF1, NEDD4, SHOC2, AC015909.3, ENSG00000272662, NTPCR,
TNS4, ENSG00000272822, GRIP1, CREB1, MIR597, RPL23A, RNF43, IFFO1, RNU4-39P, KIF18B, CFAP36, AC021188.1, MARVELD2, NEPRO-AS1, CFAP119, ZNF850-DT, COX7A2, MITD1, EXOC6, TMEM106A, DCBLD1, ENSG00000212163, CMTM1, PPM1L, DNAJA1,
CCDC159, MPHOSPH10, GCC2-AS1, ENSG00000225808, PRKD1, GID8, CTDSP2, C8orf33, KPNA5, KGD4, GAS2L1, TMEM123, ENSG00000235316, MED23, ZFHX3, ZNF84-DT, SLAIN1, ENSG00000261485, SLC6A19, PDE8A, INTS10, ENSG00000118976, ALG10B, ZNF436, PRAF2,
PROSER2-AS1, ENSG00000283023, ENSG00000277553, ZMIZ2, H2BC11, STAT2, SLC9A2, SNHG7, SCNN1D, DOK6, ENSG00000251015, KIAA0319L, FSCN1, AC021016.3, MFGE8, APIP, NRSN1, IDNK, ZNF236-DT, MED9, PRDM10-DT, LONP1, AC025178.1, NOB1, HAUS2,
ENSG00000279879, SDHA, ENSG00000235790, ENSG00000274342, ANKRD26P4, SNORA13, QKI, AZIN1, ENSG00000278952, AKAP10, ELOVL2-AS1, UCKL1, ZBTB45, ENSG00000255121, PYCR1, FGB, MXD4, ENSG00000279434, BBX, WDR83OS, GPR107, PEDS1-UBE2V1, SLC4A2, AC079447.1, FAM86JP,
ENSG00000231466, DIRC3, SPIN1, HCG27, UTRN, ZNF565, ENSG00000276073, OTUD5, TAP1, REPS1, ENSG00000278918, ENTPD1-AS1, DGKH, ZNF34, ACTN1, GPAM, RAB4A-AS1, CENPF, ARHGAP1, C21orf91, TXNDC11, CERS2, NOD1, GSK3B, SNORD95,
KIAA0513, UPP2, SNORD83B, ENSG00000255441, NDUFB3, ATG5, PLEKHB1, RNF113B, SPMIP1, DOC2A, HDAC11, WDR45, CDC40, PTRH2, DUS2, SELENOI, GTF3C2, CNOT10, RABGAP1L, COX8CP1, SMAD3, AL356740.3, PHF13, AP006621.1, PANK1,
HAUS6, LMO7-AS1, PHIP, CD99, SYCE1L, LOC100996660, PNKD, EP400, CYBC1, ENSG00000274547, TMEM169, USP46-DT, FASTKD3, SNORA22C, MIR378D2HG, TEX52, AC127537.1, ENSG00000270808, BCL10, ENSG00000175170, ADAT1, CLBA1, ENSG00000259161, H2AC10P, CISD2,
CKAP4, MIR200A, AKAP5, WNK2, ARFRP1, AC083880.1, SERAC1, AP4M1, ENSG00000249986, SRR, ENSG00000250091, SEPTIN11, DCP1B, MTBP, TIMM23B, COA5, PRSS12, PSMC5, CDC42SE2, CEL, COMMD9, MTURN, UNC93A, TTC39A, TMEM237,
ZHX2, GREB1, TMEM11, ENSG00000220666, UVRAG, PCCB, SARNP, PRCC, KIF4B, RANBP1, FUBP1, C4orf46, DHCR24, SPRY4, ENSG00000224467, ZNF764, CRACD, ENSG00000233806, UBE2Q2, ENSG00000215493, ANO7, ABHD16A, RXYLT1, PCDHGA8, AC104123.1,
UBXN1, ARL15, USP43, VWDE, BRF1, POGK, INO80E, HPN-AS1, ADK, ZBTB34, PTPN4, ESPNL, ENSG00000272523, VPS13B-DT, HM13, NCDN, RPS6KA4, DARS1-AS1, SDHD, ENSG00000280419, ENSG00000283580, LINC02654, REEP4, SURF2, GCLC,
ACD, IL17RD, MIR623, CHRD, UPF3A, FAM168B, AC096677.2, SETD1A, KMT2E, LINC00485, DNAJC5, TMEM94, AKR1A1, ENSG00000260483, AC097358.2, SLC66A2, STON1, CIAO2A, TBC1D4, PDE4D, MED24, CDC42BPA, SMIM20, ZNF784, CYREN,
AC099684.3, ASCC2, DDAH2, SLC7A11-AS1, IFNAR2, LZIC, ENSG00000240002, LINC01342, SEMA4C, KDM6B, COPA, FLNC-AS1, CDC25B, PLA2G2A, ENSG00000277460, RPS6KB1, ERLEC1, ENSG00000137843, ZNF267, RAB40B, RANGAP1, ZFP37, RNF6, ORC6, ADGRD2,
ANKEF1, CCDC43, ACIN1, ENSG00000225850, DNASE2, PIH1D1, NUBP2, SORBS2, LINC02377, TFEB, UBE3D, MICOS13, GLYCTK, MIR5195, LRRC8C, CMTM7, CCDC13-AS2, ENSG00000232202, GUCD1, TTC38, DZIP1, PITPNM2, VOPP1, TCF12, AL133481.1,
POP4, ABHD14A-ACY1, TBC1D1, CROCC, REL, NLE1, IFT172, CNOT11, FNDC5, ENSG00000224713, TGM2, ENSG00000244490, VCPKMT, LINC02356, HMGXB4, CCDC136, AL031963.1, ARFGEF1, CCT2, SNORD83A, USP20, NBR1, ANAPC2, NFS1, MIR194-2HG,
ENSG00000268750, YBX1, POLE2, SF3B5, GFER, RNA5SP474, MC1R, HMGB3P22, AC005746.2, ENSG00000270084, AC022364.1, SPRY1, PAPOLG, LINC02482, STAG3L4, TMEM109, LRRC75B, AL365330.1, ENSG00000251450, PURPL, FDXACB1, LOC100130357, TMEM126A, ENSG00000250536, GSTO2,
ENSG00000255533, LDHD, ARHGAP32, C8orf82, EIF2B2, EHD1, SPOPL, TMPOP2, LOC105370792, RIT1, FZD4, AXIN1, CAMK2G, MRPL4, AL359878.1, LIMS2, RALGAPA2, SNORA72, DFFB, AP002893.1, HERC3, UBN2, PAK4, NTAN1, ENSG00000268266,
GCAT, STK11IP, AC016588.1, LINC03100, LETM2, EMBP1, TPP2, APBB2, LOC105370103, RPS6KL1, STX18-AS1, ENSG00000274269, RBM3, ENTPD7, LIN7C, SLC16A8, AL035250.2, HDDC2, AC084809.1, ENSG00000270839, IKBKB, DYRK4, AC090607.5, ENSG00000259285, NRP1,
PROC, DAZAP1, WASHC2FP, CBLN3, XBP1, RABGEF1P1, TIMMDC1, CYP2W1, ENSG00000273870, ENSG00000273155, PLPP5, TRAF3, CHMP4C, UCK1, MX1, LINC01144, ENSG00000226386, ENSG00000247735, LOC730098, NOMO3, RNMT, SNORD94, ENSG00000213197, SARM1, ABCC1,
DEPDC1B, ENSG00000254854, GCNA, ARHGAP22, TWNK, ENSG00000278977, TTBK2, FGFR1OP2, RBM24, GABBR1, DERL1, C5orf22, MAPK9, NADSYN1, ENSG00000176007, ZNF778, APAF1, WDR18, EXOC3, ARIH1, AL049597.2, RBMX, POLB, CLK4, CDC6,
PPIE, ENSG00000282682, ENSG00000278966, ENSG00000273485, EXOC4, MIR6089, SRC, RPL21P29, S100A11, LAT, PRKD2, SPSB1, MORC2-AS1, ENSG00000226465, GLDC, FOSL1, MIR193B, ENSG00000255073, SLC43A1, ENSG00000262703, ENSG00000279243, DPP7, AC024884.2, FEZ2, JUND,
FBXL18, MRPS30-DT, FBXW7, ENSG00000261299, SLC7A5, ENSG00000274605, AIF1L, SSR4P1, AL513211.1, MIR4429, COL17A1, SNORA28, MYH3, ENSG00000241607, STX1A, KPNA2, C1D, BCL2L13, PTPN12, SEC24B-AS1, COPS8-DT, ARMCX3, HSD17B1, ENSG00000233483, E2F6,
TIGD2, TTC23-AS1, ITIH2, MYADM, CCDC6, MRTFB, MIR638, TRAM1L1, PKN3, AL691403.2, ENSG00000267191, PIMREG, ENSG00000273066, ANKRD46, AL049840.4, NHLRC3, DNPEP-AS1, METTL4, TRPV3, NSMCE2, AP3M2, ISCA1, DNAAF5, MIR1282, PSMB10,
NQO2, AP000350.6, AC026469.1, WASH2P, AL662797.1, ZNF567, GNB5, ENSG00000246575, ATP7B, GSTK1, RGS19, AXIN2, MIR641, ODC1, FKBP1A, TMEM223, ZNF800, FANCL, H2AC15, AC005696.1, MRPL12, ZNF333, FREM1, NDUFAF6, P3H2-AS1,
SVIL, TRIM32, CFAP20DC, DNAL1, FOXRED1, CKS1B, PNO1, MIA2, ABAT, MFNG, EXOSC9, ITGB7, ENSG00000273571, AC108472.1, AL132989.1, OGFOD1, GEMIN8, SPTBN5, MIR5692A1, CBLB, GTF2IRD1P1, TSFM, LRRC8B, CCDC102A, L3MBTL3,
AP001178.3, AL590822.1, KRCC1, ADSS1, LEFTY1, PKM, MIF4GD-DT, CCS, VPS13A-AS1, RMRP, IKZF5, LOC101927993, NUP54, LINC00114, PCBP4, SMIM15, FAM229A, RPL23AP5, NAMPT, PIGV, SSPOP, TRAPPC2L, CIRBP, TEX30, PTGR1,
RBPMS-AS1, PIEZO2, AC106795.3, DDC, RN7SL192P, PKN1, DUS3L, MAK16, CD160, HPF1, VAPA, TMBIM6, AC020659.2, NIPAL1, AC012363.1, DOCK8, ENSG00000259531, MAP4K3-DT, PPP2R3C, C8orf58, NLRC5, AC092849.2, SATB2, EFHB, C1orf74,
DNAAF4, ENSG00000246889, KDM8, EEA1, HEATR6, NAXE, KCNH1, ENSG00000228293, MAN2A2, EPN2, MIR6081, ASS1, DISC1, DHPS, CKAP2-DT, RAD21-AS1, ENSG00000259347, MON2, ARHGAP40, PSMD6-AS2, ZMYND19, SLC25A12, ENSG00000268173, RN7SL653P, LRRC61,
ECI1, ZNF594, SIK3, ZNF765, MIR1538, RNU5E-10P, TMEM134, CSGALNACT2-DT, EIF4EBP1, DNLZ, ENSG00000260565, MIR1244-3, ENSG00000236519, LARP7P4, ZNF414, AC026691.1, CCL19, CASTOR1, SF3A3, DNAJC9-AS1, ENSG00000236617, CTNND1, ZNF79, PGPEP1, DDX25,
CFLAR, BTD, MPHOSPH10P1, ZDHHC8BP, TGOLN2, NEK4, PIF1, GFPT2, AP5M1, NRCAM, DDX23, AC119403.1, WBP4, AC126755.3, ENSG00000259251, YPEL3-DT, TOM1, ZCCHC7, TMTC2, SYT15B, CASP2, STEAP2-AS1, RALA, ZNF251, USP4,
ENSG00000279133, ACSL4, L3MBTL1, PDCD11, ENSG00000228283, PITPNA-AS1, AC027277.2, COBLL1, PPP2R2A, ENSG00000269968, HIF1AN, APOLD1, PAF1, YPEL3, COQ10A, MAL2, NLGN3, ECM1, TPCN1, FAM151B-DT, ENSG00000269307, LOC400622, PTDSS2, MATN3, AC011815.1,
MT-TG, MKRN1, RAMAC, BRSK1, PRODH2, TNNT2, SPATA32, AC016027.1, TOM1L1, REN, ENSG00000244239, RNU6-1016P, AL035252.3, TUBGCP5, ETF1, ACOX1, EPHB6, MIR574, HNRNPAB, NAGPA-AS1, TMEM141, MRNIP, ARHGEF2, DEMA1, PRPF3,
SNX13, EXOSC8, ENSG00000282840, PDSS1, PLS1, SPATA18, HECW2, KRABD1, LINC00662, RPL21P122, RPS16, BAG6, GANAB, ENSG00000253218, TAF12, TFPT, AC010336.1, CD99P1, HIVEP2, ENSG00000280240, ZNF589, ENSG00000274310, ID4, DPYSL2, SIDT1,
ZNF583, ELL, IMPA2, LCN2, TMEM72-AS1, NFKB1, SOX5, LINC02863, KIF6, NMRAL1, SNORD24, ENSG00000280554, HDAC2, COPZ2, TRMT10B, P3H2, DDX50, TICAM1, ENSG00000148362, PRKAG1, FBXO36, CA5BP1, AL353801.3, KYAT1, ENSG00000164616,
ANXA5, ENSG00000224637, CHMP2B, RAB29, AL138478.1, ZFPM2, ENSG00000277072, SLC47A1, DYNC1H1, ZNF107, AC084125.1, ENSG00000230530, FRAT2, ICMT, KLHDC2, TMEM161B, AL049780.1, SNORD14A, ADAMTS1, ARPC4-TTLL3, FOXH1, TMEM183A, RBPMS, PPATP1, PPP1R8,
NAIF1, TRMT11, WASF1, HDHD3, CRELD2, SLC37A2, ZNRD2, ERLIN2, MRPS23, PYROXD2, AKAP1-DT, RPL36A, KMT2D, ENSG00000275756, ZNF593OS, ENSG00000269547, F8, AC022509.3, RAB27A, LPIN3, MSI2-AS1, PTRH1, GPR19, DUSP5, EOLA1,
TRMT10C, DDX19B, IFT25, ZNF501, CCDC125, SEPTIN2, NUP155, ENSG00000273784, HENMT1, FOXRED2, PCSK2, DPP9-AS1, SLC15A3, TMEM18-DT, ENSG00000204060, SEC23A, ENSG00000236153, ENSG00000228350, CTBP1, KIAA2013, ZBED4, TMTC3, KF459542.1, BOLA2B, DSTN,
ANKRD36B, EDARADD, LINC02593, PPAN-P2RY11, AL450468.1, ENSG00000230946, LINC02576, DPH6, NDST2, AC024651.2, GRAMD1A, ENSG00000279446, EPHX2, ENSG00000231703, ARSA, CTAGE12P, MIR4505, ZNF892, TMC8, COG8, STK33, AC105020.1, ENSG00000280355, CTNNA1-AS1, ARMC8,
DUSP4, UBA6-DT, ENSG00000145979, NDUFAF3, CCDC30, ERMARD, ENSG00000165121, SLC13A3, ORMDL3, NME1, WRAP53, ANKRD36, FAM117A, RN7SKP292, AC087752.3, SBDSP1, NR3C2, L3MBTL4, CCNO, LYPLA2, EPS8, HDAC6, ENSG00000250030, ADRA1D, TBR1,
ENSG00000237126, AP000879.1, AC039056.2, RANBP3-DT, PSMB5, MLF2, ZFP90, SH3GLB1, LZTR1, RCC2-AS1, CHCHD6, AP1G1, AC010834.3, NUP98, CFAP52, TBC1D19, CIB1, MRPS15, CD22, GMPR2, FCHO1, ENSG00000257545, DHRS12, STEAP3, CNTNAP5-DT,
STPG2, RILPL1, ENSG00000255517, FGF17, NAP1L4, PLEKHA2, SBF1, WIPI2, ENSG00000254010, TMPRSS6, ZNF57, APPL1, FREY1, DAPK3, UTP14A, ZNF254, NUDT8, AKT2, FARSA, ATXN10, ZNF225, CCZ1P1, AL139412.1, CUL7, AL020996.1,
GNRHR2, KDM3B, MIR6826, ENSG00000234771, S100PBP, TXNRD2, B4GALNT1, FAM228B, SEPTIN10, LARP1B, IZUMO4, ENSG00000279609, ENSG00000225969, AP002433.1, ATP6V1A, SYCE2, KRI1, PSMB4, ATMIN, ABI2, AC097639.1, XRCC3, TEKTIP1, LOC100129215, YTHDC1,
ENSG00000263620, HAUS3, CIPC, ACKR2, ENSG00000259826, DENND5B-AS1, FAM229B, COMMD3, DMAP1, C12orf60, RPS29, ENSG00000279672, GDA, CLIP1, SP3, TMEM120A, TRAK1, ZNF574, POLR2G, CUX1, CD2BP2, GDF9, CCDC175, SEMA3B, BMPR2,
KCTD21-AS1, ENSG00000259349, ENSG00000276991, AL139130.1, TRIM73, MTDHP2, MYL6B, PPFIA1, NHP2, ENSG00000234636, NSFL1C, NMUR1, ZNF514, UMPS, FADS2, NDUFV1, SLC9A8, PKIA, LMBR1, HSPA8, DNAJC2, SLC16A13, KIF12, SLC30A10, AP5B1,
LINC02875, CYB5R5, UBAC2-AS1, CCNP, H2AC11, PTPRS, CALCOCO1, ENSG00000253428, MT-TF, ACVR2B-AS1, ENSG00000248554, KAZN, ZNF133, AC012358.3, C1QTNF12, RABEP1, MANF, ENSG00000276107, ZNF337-AS1, RPS2P7, TLDC2, KARS1, RN7SKP114, ENSG00000225205, MIR196A2,
CCDC18, AL022313.2, ENSG00000249779, PPP3CB-AS1, KLC2, KDM5D, TMEM91, C2orf72, DDIT4-AS1, SUPT16H, B4GALT1-AS1, SLC37A4, CHPF, RRM2, DQX1, AL353708.3, MESP2, BAIAP2L2, ACOT8, CREBBP, BEAN1, PAQR6, ZNF419, AC245052.1, ACBD4,
TMPO, AL021707.1, ENSG00000227492, TMCC1-DT, UPK3BP1, CDK9, PINX1, LARGE2, DOHH, SDHAP1, RPL21P14, SLC35E2B, PDE6D, ENSG00000278942, POLR2C, RNASEH2C, ENSG00000279816, PSMD7, GFRA4, CFAP298-TCP10L, HNF4G, AC009065.7, MIR4292, ENSG00000251967, SAP30BP,
GSEC, DEDD2, MIR4727, ADPRH, RNF207, ENSG00000246560, DUSP3, EPC2, VAV1, NOC3L, DTL, ENSG00000279656, C2CD2L, FTCDNL1, ENSG00000236514, UFM1, CDH6, ZRSR2, SEC62, PEBP4, INPP5K, AC137630.3, SUPV3L1, IGHMBP2, PARAIL,
GLUD1P3, WTIP, RAB32, AL596094.1, FLVCR2, LIPT1, C14orf119, AC074050.2, AC067750.1, WRAP73, AP006621.2, ENSG00000267518, ZMPSTE24, MYEOV, TGILR, ENSG00000250031, STARD10, SNORD70, KCNAB2, SPON2, INPP5B, PGP, PPP1R9B, SOS2, PLOD2,
ALDH9A1, MAP3K7, TMEM117, IL17B, AC078846.1, AC127002.2, WDR13, THBS3-AS1, NUP214, AC011481.1, ENSG00000252192, KBTBD4, LIMK2, PJVK, ENSG00000273154, OST4, ESRRA, EEF1E1, LRRC36, SERGEF, ENSG00000250299, PIP5KL1, ENSG00000219891, RPGRIP1L, MBLAC1,
ENSG00000180581, BRAT1, CDKN1C, RCN3, KIF1B, SLC25A26, LYPD3, SLC25A11, TEF, ENSG00000257126, MEX3B, PTGER1, DBNL, BICD2, NPW, MRPL35, RASSF7, KLRG1, CTDSPL, ZNF566-AS1, NCOR2, MGAT1, UBA7, AC064836.2, SH3BGRL3,
MRPS35, NR5A2, RHBDF2, SNORD1B, GGNBP2, ENSG00000235910, NOP2, RABEP2, TLX1, ENSG00000276570, RNF213-AS1, PIAS1, ENOPH1, SNHG33, SUSD3, MEF2C, PPP6R2, PDXDC1, NPHS1, L1CAM, ZC3HC1, CEP170B, MT-TR, GPR137, HYI-AS1,
KAT7, ENSG00000178458, ENSG00000279473, DUSP14, AC130343.2, MTG2, CRTC2, RYK, STXBP3, SIL1, ANKRD11, TOMM70, EEF1B2P7, MIR6853, GRK5, TMEM259, IL11RA, HSPE1-MOB4, AC104964.2, ZBTB32, ENSG00000267142, PANK1-AS1, TPK1, ENSG00000279865, ENSG00000273184,
KMT2A, FAM43A, ELP1, IL36R, SH3TC1, AC010536.2, BTG1, ENO3, LOC102724159, AC005954.2, AC137590.2, ENSG00000232412, LINC02532, SNAPC3, ADAMTSL5, PIK3R2, MLX, PCM1, ENSG00000249673, SHLD1, AC135178.6, RUNDC3B, ENSG00000280121, ENSG00000278819, ARID3C,
ENSG00000232970, COX5A, ENSG00000224629, DRC8, TBX2, IFT52, PLCD3, LIMS1, NIFK, TFPI, ZNF611, FNDC4, FZD4-DT, CALML4, ENSG00000224040, CHMP4A, CPSF7, TSPEAR-AS1, ENSG00000140650, AC073641.1, ZBTB37, SPP1, ENSG00000217643, C4orf36, SZT2,
AMDHD1, SRRT, PIGG, PRAP1, ENSG00000234709, CATSPERQ, LINC01551, COX16, CPSF4, LRRC8E, NCAPD2, PFDN5, NDUFV3, AC005329.2, AL132642.1, ARC, ENSG00000229498, PPM1M, CYB561A3, PLEKHH3, AC092119.2, MYDGF, TNFRSF19, STAR, KRABD5,
AL596202.1, AC004803.1, LAMA5-AS1, CTNS, CLINT1, ZKSCAN7, JADE1, FHIP2B, USP39, MOV10L1, BTBD6, RIMS2, MIR941-3, PSMD14-DT, PLRG1, PDCD4, PLAGL2, METTL13, SQSTM1, ZCCHC14, APOBEC2, ENSG00000259409, JOSD1, CHUK, MATR3,
ZNF83, PSMA6, EPN3, PDCD6IPP2, ARFIP2, TGFBR3, ETHE1, AP5Z1, OAT, COA7, MRPL43, AC138230.1, ENSG00000240050, ENSG00000256646, TACC3, RWDD1, MLEC, ENSG00000258082, PLXNC1, MMP15, E2F7, TRAPPC13, ENSG00000279041, B4GALT4, SIRT7,
FANCM, H2BC5, MBNL3, ARHGAP44, SYNE1, VANGL2, XPO6, ACTG1P14, ADNP-AS1, RAB41, HSPB6, TMEM179B, ARHGEF16, ENSG00000197744, GLRX5, AC135050.3, AL356481.3, CDK5RAP3, MIR6767, RUSC1, GTF2E2, ENSG00000225938, MINAR1, USP36, WDR73,
BOLA1, ICAM4, SNRNP25, ADAM9, SCO2, ZFP91P1, MRPS18C, SH3BP4, OPN1SW, ASF1B, RPL5, RGL1, NTHL1, CDK5R1, TSTD2, BCL6B, AC116036.2, AC008763.1, SNORD88C, ZNRF1, SPART-AS1, RGS9, AC136475.5, RPLP0, IMP3,
ENSG00000232480, C15orf62, ABCC5, ENSG00000271853, SH3BP1, LCNL1, ENSG00000279071, AF127577.2, MAP6D1, SCIRT, MIR941-5, CUL1, TMEM253, NRDE2, LOC105371762, SLC16A6, SNORD45B, INSM1, ENSG00000249129, AC005277.1, ATP11A, SNORD22, WDR25, NACC2, LRP10,
ENSG00000260657, AC026803.2, RBPJ, ARV1, FAM185A, ICAM5, DYRK2, HSCB, ATP6V0C, CRISPLD2, ACAA2, PACC1, SNORD62B, API5, AL592494.2, DRG1, AL606537.1, APH1A, C1QTNF6, STARD9, ENSG00000239985, TMEM33, R3HCC1, DDIT3, CNN3,
PLCG1, NR2F6, ENSG00000276412, GASK1B-AS1, UBQLN1-AS1, RIN3, BMAL1, CTXN1, ENSG00000260622, ENSG00000280537, NEDD1, TMEM43, ACSL6, AL031666.3, AC040914.1, MIR152, AC023790.2, MIR3680-2, CSRP1-AS1, ENSG00000259059, ENSG00000273025, OSBPL10, ENSG00000227212, KLF3, THAP5,
AC135782.3, DNM1L, LANCL2, GNL2, THBS4, MYH11, DNM1P46, ST8SIA1, EXT1, RRAGB, TAX1BP1, CDC123, LOC115308161, YARS1, UGGT1, ENSG00000251204, CDC26, CCDC32, SNRNP35, PCAT7, LINC00857, AC124283.3, ANGPTL2, PIERCE1, POLR2L,
MECR, AC103591.3, SDR39U1, ADISSP, KARS1P2, CEACAM16-AS1, HIPK2, RASAL2-AS1, TUBG2, TMED9, PGA5, NPPA, LOC112268411, LINC01962, SNORD25, RNU7-1, CENPL, U2AF2, LTK, ENSG00000225446, BISPR, ENSG00000225138, MGST2, MYCBP2-AS1, LIMK1,
MDK, FAM13B, AC009955.3, SNORD58A, MIR196A1, NOC4L, HP, FKTN-AS1, TTC14-DT, AC139887.4, SLC7A1, SNORD57, FAHD1, AC091212.1, EZH1, C11orf71, AL365436.2, ACP2, PFKFB2, RASA1, AC005789.1, ENSG00000217801, MKS1, CAMK2N1, POLH,
DNAJA2, MEAF6, CORO2A, SEC14L2, UPF3B, C8orf44, TSLIG1, THAP11, COIL, MARK2, DMTF1, TASOR, RNF170, CETN3, ARB2A, AC027117.1, SLC9A7P1, PMS2CL, CENPT, AARS1, ZNF607, RBIS, VPS35L, ENSG00000232994, SNTB1-AS2,
ZNF837, CUL5, AOC4P, SMTN, C21orf58, PNPLA8, GTF2H4, BRICD5, SNAI3, RPL17P30, TMEM255B, PRKACA, ENSG00000259275, ENSG00000259353, ENSG00000278948, EML6, NUP43, AC124057.1, AC009407.1, MYL12B, CPEB3, HSF4, ACHE, MCIDAS, NFIC,
FOXN3-AS1, ENSG00000229107, HIP1, ING2, LMNB1-DT, PRPF18, SPEM1, CREG2, LOC124901405, WDR5, HYCC2, ALKBH2, ENSG00000260735, HTR7P1, MIR210HG, KCTD21, RAD17, ZDBF2, RN7SL650P, SUGP1, ZFP36L2, ENSG00000224448, ZNF790, RAB27B, SLC1A5,
ITPKA, CDC20, DPY19L3, ENSG00000267598, ENSG00000267261, SPTLC1, CAPG, TAF10, PECR, DNAJC28, FHDC1, MT-RNR2, TP53INP1, AZI2, MRPS14, ZNF594-DT, AC134312.3, B4GALT2, MIR4757, CDK11A, LARP4B, TBC1D13, APOC3, CHMP5, ENSG00000261071,
SRPK2, ENSG00000267689, AL158834.1, WDR93, GNA13, AL049780.2, AC002470.1, ENSG00000228835, APOC1P1, ENSG00000250749, ENSG00000220884, CREG1, ZNF236, IPO8, OAF, AP005899.1, SS18, COL18A1, ENSG00000281359, ENSG00000232230, LOC124902108, FAM111A-DT, RPL30, FHOD1, HMBS,
PMP22, PEX26, PHB2, HGD, SPACA6, RNF123, NTSR2, ENSG00000259700, AC107308.1, ZNF410, DRC1, NCBP3, RNA5SP85, CWF19L2, CDH16, DHRS4L1, MIR548AU, MTCP1, MKLN1, KAZALD1-DT, PURA, ITPRIP, FOXJ1, LOC100130587, FOXM1,
VCF1, MGAT5, MIR4519, JMJD1C, SLC27A3, DMAC2, AKNA, RN7SL381P, NUP88, PARL, C20orf204, ICAM3, UBTD2, SLC27A6, ARTN, PPP1R3E, HAX1, RAC1, RECQL, KLF4, TMX2-CTNND1, ZNF177, ENSG00000276470, HYLS1, SRCAP,
SOX9-AS1, D2HGDH, TFR2, USP6NL, TBC1D31, UBXN11, NAALAD2, HNRNPF, TTC41P, TM2D3, PKP4, RPS19, GRWD1, AL157904.1, KLHDC9, ZNF484, ZFX, ASAH2B, FRA10AC1, SNRNP70, LAYN, SERPINF1, BMS1P1, MX2, NAPG,
AL137127.1, CCT6A, TECR, NTMT1, HTATSF1, GFPT1, COL1A1, SLC7A9, PCBP1-AS1, ENSG00000230097, CD274, YY1, H2BC20P, CA13, EXOC1, MPZ, DDX3X, ENSG00000234607, FGF14-AS2, MHENCR, AL157392.3, MRPS31P5, EXOSC6, TTPA, ACKR4,
ENSG00000283084, HAAO, PRKAB1, KIAA0319, RANBP3, KMT2B, ITGB2, FCGRT, SEPTIN9, SIGLEC10, AC008906.1, FRMD8, ESF1, LKAAEAR1, PARP9, MTMR14, Z99774.1, SNORD73B, RCAN1, SESTD1, RAB10, NDUFB9, LIPT2, LINC01770, LRPPRC,
ENSG00000262560, LUC7L3, DHX37, SPAG4, PDE4C, ENSG00000268614, F7, SEPHS1, CD40, SYNJ2-IT1, ATP13A2, ENSG00000261886, MUC1, SNORA1, GABPA, ENSG00000227376, CAGE1, PSMB6, ENSG00000180610, GPR146, ENSG00000225173, AIRIM, GOLGA4-AS1, OSGIN2, CRYL1,
H2AC2P, KLHDC8B, SEMA6A-AS1, SF3A1, AC005041.3, PUM2, VLDLR-AS1, TXN, RPL22, ENSG00000213770, FERMT2, EIF2B3, FAM114A2, BARHL1, ROBO1, KDM5A, DLGAP4, MVD, CCNE1, SLC41A3, COQ4, TRIM65, PRKCE, NDUFA3, CCDC171,
TMEM14A, NUDT16, ENSG00000227495, BAIAP2L1, AC034102.3, STRN, ENSG00000174840, ENSG00000261431, ETNK2, SH2D2A, ENSG00000228525, SRPRB, ENSG00000230955, WDPCP, PLEKHO1, POLR2D, CLASRP, AC010326.3, GCAWKR, VAPB, EIF4E2, RPS27L, AC015912.3, FBXO38, C17orf114,
RPS3, CRIPT, RNA5SP241, TPI1, MRPL18, RNA5SP440, RBSN, ENSG00000259863, IVD, LRRC49, FHIP1A, RBM15-AS1, CPSF3, ENSG00000276873, LINC02166, ZNF248, LINC00261, DDX19A, SLC29A3, TRIT1, HS3ST5, RPL27A, MAP7D1, RPL31P15, ACVR2B,
CAST, AL136131.2, DOT1L-AS1, NPPB, PLPPR1, GGCX, ENSG00000235816, ENSG00000280302, GANC, SYNJ2, CDHR5, RBFOX2, SLC12A5, CHD3, UNKL, HFE, ENSG00000268575, AC080013.5, ZFPL1, TNFAIP3, HIGD2A, SFTPB, AC131934.1, PYCARD, SYCP2
